# ZEB1

Organism: Gallus gallus
Source: miEAA, miRTarBase mature

microRNAs (2):
- gga-miR-199-5p
- gga-miR-23b-5p
